# pregnenolone

Organism: Homo sapiens
Source: Harmonizome dataset GeneRIF Biological Term Annotations
Set type: biological term
Association: gene-biological term associations from literature-supported statements describing functions of genes
Measurement: association by literature curation

Genes (9):
- TSPO (translocator protein)
- CYP11A1 (cytochrome P450 family 11 subfamily A member 1)
- SULT2B1 (sulfotransferase family 2B member 1)
- CYP17A1 (cytochrome P450 family 17 subfamily A member 1)
- SLCO2B1 (solute carrier organic anion transporter family member 2B1)
- TRPM3 (transient receptor potential cation channel subfamily M member 3)
- UCP2 (uncoupling protein 2)
- STAR (steroidogenic acute regulatory protein)
- CYB5A (cytochrome b5 type A)
